Disease: Adrenal cortical hypofunction
Species: Homo sapiens
Database: DisGeNET, all sources
UMLS: C0405580
Class: Disease or Syndrome

Score 0.3 or more (1):
- NR5A1 (nuclear receptor subfamily 5 group A member 1)

Score 0.1 to 0.3 (2):
NR0B1, POMC

Score below 0.1, mostly text-mined (49):
CYP11A1, STAR, ABCD1, CRH, GH1, SF1, AAAS, AIRE, CYP2B6, CYP17A1, NR3C1, MC2R, MCM4, PRL, PROP1, AANAT, ALB, ATP7B, BDNF, SERPINA6, CORT, CREB1, CSNK1A1, CYP11B1, CYP21A2,
HLA-DOA, IGF1, CXCL8, MAT2A, NFKB2, PIN1, PRF1, PRKAR1A, PRKAR2A, PRKCB, MAPK1, REN, TCF21, WEE1, PER3, EIF2B2, TBX19, CLOCK, CREB3, NNT, SAMD9, NUDT11, POLR3B, CORO7
